Transcription factor: ZNF710 (zinc finger protein 710)
Species: Homo sapiens
Database: ChEA3 tissue library, muscle
Content: genes co-expressed with the factor in samples of this tissue

Co-expressed genes (300):
OGDH, CRY2, CAND2, VWA7, MFN2, TRAK1, CLUH, ACSS2, EEF1A2, AKAP1, SDHA, ARHGEF10L, USP19, IDH2, ART1, TRAPPC9, KCNJ11, SEMA6C, PROB1, CAMK2A, KIF1C, SPEG, TADA2B, DENND4B, MAPT,
CAMK2B, DCAF11, COQ8A, ACO2, PLPP7, TCAP, GYS1, SBK1, NEURL1, KCNA7, MVB12B, CELSR2, LDHD, JPH2, ASB10, NOS1, THRA, NDRG2, USP2, MAPK12, MIEF2, PANK4, IPO13, KCNJ12, DGLUCY,
CNNM4, CRAT, TRIM54, RNF123, PHKG1, ALDH1L1, WDTC1, HRC, SEMA4D, PARVB, PYGM, C10orf71, FAAH, MYO18A, DYRK1B, RXRA, P2RY2, UBAC1, ASB16, ANK1, FYCO1, PDK2, RPL3L, ALKBH5, ADSS1,
FBXW4, SCN4A, C22orf39, ZNF592, TFEB, CPT1B, TCEA3, FEM1A, PACSIN3, TRIM7, SMTNL2, SLC29A2, SLC24A3, TEF, SATB1, LRRC14B, MYADML2, KLHL33, EEPD1, CACNA1S, MLLT6, TMEM38A, RCSD1, DCUN1D2, LRRC20,
PGAM2, NT5C1A, PPP1R3F, ALDH5A1, MEF2D, RNF157, NUDCD3, KBTBD12, MYOZ3, WNK2, ANKRD23, DUSP26, RNF10, PIP4K2B, ZNRF1, CNKSR1, CBX7, RILPL1, DPF3, SLC2A4, SLC47A1, GPR157, ATP2B2, PERM1, TMEM201,
CHRNA10, PTP4A3, ASB2, CS, NDUFV1, PFKM, PPP1R1A, COQ9, ZNF672, ILRUN, IQSEC1, VPS4A, PRKN, TPPP, ACHE, SLC25A42, CLIC5, TMOD4, ACADS, PPM1J, HHATL, SIRT5, ZNF423, CEP85, ADHFE1,
ATP1A2, PACS2, FBXO31, SUOX, PGM1, NMNAT3, PRKCQ, SYNPO, LDB3, ZNF853, PFKFB1, CLCN1, MYLK2, KLHL38, AMIGO1, RORC, PEBP4, DUSP29, DCAF8, RMND5B, FSD2, CCDC69, FXYD1, MAU2, FLII,
GPT2, DCAF5, HIF1AN, STYXL2, STBD1, STAT5B, GRIP2, FITM1, GAMT, COQ7, RGMA, STIM1, ZNF76, OPLAH, KANSL3, GPT, AGPAT3, DVL1, KCNT1, GOT2, STAC3, SLC37A4, APOBEC2, RASA4B, FOXO4,
CORO6, DUSP3, CIROZ, LBX1, TMEM164, UBE2D4, SYPL2, PLA2G4F, TMEM94, PRPF40B, PADI2, RILP, TMEM143, NOL3, ESRRA, ARIH2, ATP2A1, PRKAR2A, ZNF839, GOT1, SLC25A4, SNTA1, WDR62, ALDH4A1, CASQ1,
FHOD1, CARNS1, ENO3, CHCHD10, ATG4D, NDUFS1, PLCD4, KCNS3, MLYCD, CACNA2D3, MYOZ1, AFG3L2, COX6A2, DOP1B, PIK3C2B, AP3S2, ACADVL, UQCC1, COX10, SCN1B, CIPC, RET, TMEM52, RASA4, CLCN4,
MDH2, HSPA2, PPIP5K1, ARHGEF15, UCKL1, PTPN3, HAGH, HJV, ST3GAL3, URGCP, SLC25A12, PEX5, TRAP1, SRL, ASB8, INPP5A, DEXI, CAMK2G, ANKRD40, LRRC47, SMTNL1, CACNG6, MYBPC2, FAM53B, RPUSD4,
DIP2C, JPH1, SLC25A11, GSTM4, KLHL30, NOP9, NNT, CACNB1, KAT8, POU6F1, MACROD1, MAOB, TLE2, UQCRC1, TACC2, DNAJB5, TNNT1, DGKZ, UBOX5, C19orf47, SGCA, D2HGDH, ESRRB, MCRIP2, NATD1
